Set: BECN1
Species: Homo sapiens
Database: Harmonizome dataset Pathway Commons Protein-Protein Interactions
Description: beclin 1, autophagy related. Beclin-1 participates in the regulation of autophagy and has an important role in development, tumorigenesis, and neurodegeneration (Zhong et al., 2009 [PubMed 19270693]).[supplied by OMIM, Jul 2010] (NCBI Entrez Gene Database, 8678)
Link: http://www.ncbi.nlm.nih.gov/gene/8678
Set type: interacting protein
Association: protein-protein associations from low-throughput or high-throughput protein-protein interaction data
Measurement: association by data aggregation

Genes (131):
ACSL4 AFG3L2 AGL AIM2 AMBRA1 ATG12 ATG14 ATG16L1 ATG3 ATG5 BAK1 BAX BCL2 BCL2L1 BCLAF1 BIRC5 BRCA1 BRCC3 CALM1 CALR CDC42EP1 CLPB CLPTM1L CPNE7 DACT1
DAPK1 DFFA DSP DZIP3 EDARADD EGFR EIF3B EIF3G EIF5B EXOC2 EXOC4 EXOC8 F7 FAM120A GAS7 GFI1B GLIPR2 GOPC GRID2 GSE1 GSPT1 GYG1 GYS1 HECTD1 HSD17B12
HSP90AA1 HSPA1B HSPA9 IMMT ING4 IQGAP2 ITCH KIF5B MAP3K7 MCL1 MYH10 MYH9 MYL12B MYL6 NEDD4 NRBF2 NSF NUP160 PASK PIK3C3 PIK3CG PIK3R4 PLEC PPP2R2D PRKDC
PRKN PTOV1 PTPRA PURB PYCARD RAB5A RALB RGPD4 RNF2 RPF2 RPS27L RUBCN RUBCNL S100A8 SEH1L SH3GLB1 SH3GLB2 SLC25A10 SLC27A4 SMC1A SMC3 SNX4 SPTLC1 SQSTM1 SRP72
TAB2 TAB3 TBC1D7 TCOF1 TECPR1 TGFBRAP1 TNFAIP3 TNRC18 TOP2B TP53BP2 TP63 TRABD TRAF6 TRIM40 TSC1 TUBAL3 UBC ULK1 USP10 USP11 USP33 UVRAG VPS18 VPS33A WASHC1
WDR6 WDR82 WIPI1 XPO1 ZNF768 ZWINT
